Congenital chloride diarrhea
Homo sapiens, Orphanet rare diseases and associated genes

A rare genetic intestinal disease characterized by persistent, potentially life-threatening, watery diarrhea with excessive levels of chloride in stools, hypochloremia, hyponatremia, hypokalemia, and metabolic alkalosis, resulting in chronic dehydration and failure to thrive. Antenatal ultrasound typically reveals polyhydramnios and significant dilatation of the fetal intestinal loops.

Identifier: ORPHA:53689
Parent terms: is a Congenital intestinal transport defect; is a Rare non-syndromic inflammatory bowel disease

Associated genes (1):
- SLC26A3 (solute carrier family 26 member 3): disease-causing germline mutation(s) (loss of function), PMID:11524734 PMID:21394828
